# vacuolar proton-transporting v-type atpase complex

Organism: Homo sapiens
Source: Harmonizome dataset COMPARTMENTS Curated Protein Localization Evidence Scores
Set type: cellular component
Association: protein-cellular component associations by integrating evidence from manual literature curation
Measurement: association by literature curation

A proton-transporting two-sector ATPase complex found in the vacuolar membrane, where it acts as a proton pump to mediate acidification of the vacuolar lumen. (Gene Ontology, GO_0016471)

Genes (13):
- ATP6V1D (ATPase H+ transporting V1 subunit D)
- ATP6V0D2 (ATPase H+ transporting V0 subunit d2)
- ATP6V0D1 (ATPase H+ transporting V0 subunit d1)
- ATP6V1H (ATPase H+ transporting V1 subunit H)
- ATP6V1F (ATPase H+ transporting V1 subunit F)
- ATP6V1B1 (ATPase H+ transporting V1 subunit B1)
- ATP6V1G2 (ATPase H+ transporting V1 subunit G2)
- ATP6V1G3 (ATPase H+ transporting V1 subunit G3)
- TCIRG1 (T cell immune regulator 1, ATPase H+ transporting V0 subunit a3)
- ATP6V0A2 (ATPase H+ transporting V0 subunit a2)
- ATP6V0A1 (ATPase H+ transporting V0 subunit a1)
- ATP6V0A4 (ATPase H+ transporting V0 subunit a4)
- ATP6V1G1 (ATPase H+ transporting V1 subunit G1)
